Transcription factor: Ets1 (Ets proto-oncogene 1, transcription factor)
Species: Mus musculus
Database: TransmiR v3, literature

Activated microRNAs (6):
- mmu-mir-19b-1: PMID 24968297
- mmu-mir-92a-1: PMID 24968297
- mmu-mir-20a: PMID 24968297
- mmu-mir-19a: PMID 24968297
- mmu-mir-18a: feedback loop; PMID 24968297
- mmu-mir-17: feedback loop; PMID 24968297

Repressed microRNAs (1):
- mmu-mir-192: PMID 23737551
